GO term: lysosome localization
Species: Rattus norvegicus
Database: Gene Ontology annotations
Description: Any process in which a lysosome is transported to, and/or maintained in, a specific location.
Identifier: GO:0032418
Synonyms: lysosome localisation
Parent terms: is a vacuolar localization
Child terms with annotated genes: mast cell degranulation (23)
Aspect: biological process
Evidence codes: IBA biological aspect of ancestor; IEA electronic annotation; IMP mutant phenotype; ISO sequence orthology; ISS sequence or structural similarity

Genes annotated directly (7):
- Borcs7 (BLOC-1 related complex subunit 7): acts upstream of or within, ISO
- Kif1b (kinesin family member 1B): involved in, IMP PMID:15086790
- Plekhm2 (pleckstrin homology and RUN domain containing M2): involved in, IBA; IEA; ISO
- Borcs5 (BLOC-1 related complex subunit 5): involved in, IEA; IBA; ISO
- Tfeb (transcription factor EB): involved in, IEA; ISO
- Rnf167 (ring finger protein 167): acts upstream of, ISS; ISO | involved in, IBA; IEA; ISO
- Borcs6 (BLOC-1 related complex subunit 6): involved in, ISS; IBA; IEA; ISO

Genes annotated directly: involved in, ISS; IBA; ISO (4):
- Bloc1s2 (biogenesis of lysosomal organelles complex-1, subunit 2)
- Hps6 (HPS6, biogenesis of lysosomal organelles complex 2 subunit 3)
- Kxd1 (KxDL motif containing 1)
- Tmem106b (transmembrane protein 106B)

Genes annotated directly: involved in, ISO (9):
Rab3a, Vps33a, Hdac6, Sytl4, Rab34, Myh9, Klc2, Vps33b, Spag9

Genes annotated directly: involved in, ISS; ISO (8):
Bloc1s1, Fam98a, Kif5b, Lamtor1, Lamtor1l1, Map6, Ndel1, Snapin

Genes annotated directly: involved in, ISS; IEA; ISO (5):
Def8, Pip4p1, Arl8b, Flcn, Plekhm1

Further genes annotated to more specific terms (23):
- Adora3 (adenosine A3 receptor)
- Btk (Bruton tyrosine kinase)
- Cbl (Cbl proto-oncogene)
- Cd300a (Cd300a molecule)
- Chga (chromogranin A)
- Clnk (cytokine-dependent hematopoietic cell linker)
- Fcer1a (Fc epsilon receptor Ia)
- Gnai1 (G protein subunit alpha i1)
- Gnaq (G protein subunit alpha q)
- Gpr15lg (G protein-coupled receptor 15 ligand)
- Grp (gastrin releasing peptide)
- Kit (KIT proto-oncogene receptor tyrosine kinase)
- Lyn (LYN proto-oncogene, Src family tyrosine kinase)
- Milr1 (mast cell immunoglobulin-like receptor 1)
- Mrgprx2 (MAS related GPR family member X2)
- Nr4a3 (nuclear receptor subfamily 4, group A, member 3)
- Pla2g3 (phospholipase A2, group III)
- Rab44 (RAB44, member RAS oncogene family)
- Rasgrp1 (RAS guanyl releasing protein 1)
- Scn11a (sodium voltage-gated channel alpha subunit 11)
- Slc18a2 (solute carrier family 18 member A2)
- Snap23 (synaptosome associated protein 23)
- Ywhaz (tyrosine 3-monooxygenase/tryptophan 5-monooxygenase activation protein, zeta)
